microRNA set: male meiotic nuclear division (GO:0007140)
Species: Mus musculus
Database: miEAA, GO Annotations indirect mature

microRNAs (51):
- mmu-miR-669b-5p
- mmu-miR-20b-5p
- mmu-miR-122-5p
- mmu-miR-3110-5p
- mmu-miR-466q
- mmu-miR-3961
- mmu-miR-93-5p
- mmu-miR-7b-5p
- mmu-miR-3106-5p
- mmu-miR-17-5p
- mmu-miR-5101
- mmu-miR-704
- mmu-miR-10b-5p
- mmu-miR-664-3p
- mmu-miR-546
- mmu-miR-466l-3p
- mmu-miR-20a-5p
- mmu-miR-5127
- mmu-miR-542-3p
- mmu-miR-10a-5p
- mmu-miR-5133
- mmu-miR-466f-5p
- mmu-miR-301b-3p
- mmu-miR-24-3p
- mmu-miR-669m-3p
- mmu-miR-3057-3p
- mmu-miR-466f-3p
- mmu-miR-743b-5p
- mmu-miR-377-3p
- mmu-miR-5125
- mmu-miR-3475-3p
- mmu-miR-495-3p
- mmu-miR-139-5p
- mmu-miR-1192
- mmu-miR-672-3p
- mmu-miR-1197-3p
- mmu-miR-150-5p
- mmu-miR-136-5p
- mmu-miR-3095-3p
- mmu-miR-342-3p
- mmu-miR-590-3p
- mmu-miR-709
- mmu-miR-3100-3p
- mmu-miR-106b-5p
- mmu-miR-802-5p
- mmu-miR-467f
- mmu-miR-5114
- mmu-miR-3089-5p
- mmu-miR-669c-3p
- mmu-miR-302c-3p
- mmu-miR-106a-5p
